Relations of Homo sapiens JAKMIP3 in curated interaction databases, through Pathway Commons

JAKMIP3 interacts with EPHA4 (IntAct) [PMID 31413325]; NRIP1 (IntAct) [PMID 35914814]; RYBP (IntAct/BioGRID) [PMID 34316702]; VIRMA (BioGRID) [PMID 29507755].